Set: MP_ABNORMAL_CIRCULATING_VLDL_CHOLESTEROL_LEVEL
Species: Mus musculus
Database: MSigDB 2026.2.Mm, Mammalian Phenotype Ontology
Description: any anomaly in the amount in the blood of the lipoprotein:cholesterol complex that transports triglycerides from the intestine and liver to muscle and adipose tissue
Exact source: MP:0005144

Members (45):
Adipor2, Alox5, Angptl3, Angptl4, Apoa1, Apoa5, Apob, Apoc3, Apoe, Bbs4, Bmal1, C1qtnf2, Ces1d, Ces1g, Cpe, Cyp27a1, Echdc1, Ghr, Gpihbp1, Gpr82, Lcat, Ldlr, Lep, Lepr, Lpin1,
Lpl, Lrp5, Malrd1, Mgat4b, Mir122, Mogat2, Mttp, Nr0b2, Pltp, Pon1, Pon2, Ppard, Prkar2b, Samd1, Scp2, Sec14l2, Sirt3, Soat2, Tlr2, Txnip
